Organism: Homo sapiens
Source: Harmonizome dataset DisGeNET Gene-Phenotype Associations
Set type: phenotype
Association: gene-phenotype associations curated from genetic association studies
Measurement: genetic association by data aggregation from genome-wide association and other genetic association studies

Genes (21):
- CCAR2 (cell cycle and apoptosis regulator 2)
- ERBB2 (erb-b2 receptor tyrosine kinase 2)
- ERBB3 (erb-b2 receptor tyrosine kinase 3)
- FCGR2A (Fc gamma receptor IIa)
- IL18 (interleukin 18)
- MAG (myelin associated glycoprotein)
- NEFH (neurofilament heavy chain)
- NEFL (neurofilament light chain)
- NEFM (neurofilament medium chain)
- NF1 (neurofibromin 1)
- NMNAT1 (nicotinamide nucleotide adenylyltransferase 1)
- NPY1R (neuropeptide Y receptor Y1)
- PLA2G4A (phospholipase A2 group IVA)
- RXRA (retinoid X receptor alpha)
- SIRT1 (sirtuin 1)
- SRSF3 (serine and arginine rich splicing factor 3)
- TGFB1 (transforming growth factor beta 1)
- TGFB2 (transforming growth factor beta 2)
- TIMP2 (TIMP metallopeptidase inhibitor 2)
- TIMP3 (TIMP metallopeptidase inhibitor 3)
- UBE4B (ubiquitination factor E4B)

Gene list: Wallerian Degeneration
Link: https://www.disgenet.org/browser/0/1/0/C0043020
